Gene list: Motor Cortex-subclass-Layer 6B Glutamatergic Neuron
Species: Homo sapiens
Database: Enrichr library Azimuth 2023
Set type: marker genes of a cell type
Resource: https://azimuth.hubmapconsortium.org/

Genes (9):
- CDH9 (cadherin 9)
- FOXP2 (forkhead box P2)
- KCNMB2 (potassium calcium-activated channel subfamily M regulatory beta subunit 2)
- KIAA1217 (KIAA1217)
- LRMDA (leucine rich melanocyte differentiation associated)
- MARCHF1 (membrane associated ring-CH-type finger 1)
- MDFIC (MyoD family inhibitor domain containing)
- NTM (neurotrimin)
- TLE4 (TLE family member 4, transcriptional corepressor)
